Organism: Homo sapiens
Source: ChEA3 tissue library, circulatory
Content: genes co-expressed with the factor in samples of this tissue

Co-expressed genes (300):
PPARGC1A, TRIM63, ABRA, KLHL40, LMOD2, RETREG1, FAM151A, FXYD2, CTNND2, RP1-206D15.5, RP11-30P21.2, TRIM54, USP2, AF121897.4, ASB11, LARGE1, SORBS1, LRRC2, TPO, B4GALNT3, KIF1A, RBM24, RBM20, TATDN2P3, PDZD2,
BMPR1AP1, MYOZ2, RP11-693N9.1, HRC, LPL, TNNI3, TMOD1, OBSCN, CPEB4, QRFPR, CKMT2, LARP4P, CSNK1A1P1, CTNNA3, NRAP, C10orf62, MYH7B, RORC, GALNT17, SLC25A4, RP11-203L2.3, PRSS50, SMPX, GPR17, RP11-56H7.2,
HHATL, RPL5P14, MYOM1, DPF3, RP11-541H12.1, CPT1B, CTB-50L17.14, PIP5K1B, RP11-315D13.1, AC009313.2, SLC2A4, RPL3L, EGF, ITGA9, CKM, JPH1, MYOM2, TNNT3, FHIP1A, ACTN2, TXLNB, MYBPC3, CRYAB, C14orf180, KLHL31,
TNNT2, TNNC1, FABP3, MYO18B, PRKAA2, SRL, MROH5, RP11-174O3.3, TPST2P1, PRSS45P, MYH7, KLF15, MESTP1, RBPMS2, TBX20, ADPRHL1, TESC, PLIN5, CH17-472G23.4, GPAT3, COX6A2, CAV3, MTND1P21, PER1, MAN1A2P1,
NDRG2, CASZ1, WNK2, PAIP2B, CDIN1, LRRC14B, PKP2, NPY6RP, MYH14, ASB10, C10orf71, ADHFE1, UNC45B, DSCAML1, DIPK1C, ADCY5, MCF2L, TUBB4BP5, HMGCS2, AKAP19, KCNQ1, PACRG, FN3K, AASS, CTD-2183H9.7,
MYL2, GKAP1, KBTBD13, AKAP13, DUSP26, DNM1P51, TCAP, ALPK3, ATP8A2P2, CFAP61, RPL7P3, SPHKAP, TCL1A, CFL1P3, SLC19A2, DHRS7C, ZNF750, SCN5A, TACC2, RP11-93H12.3, MYPN, FBXO40, TATDN2P1, ART3, STOX2,
IGSF9B, CYP2J2, PRSS42P, NANOGP4, FILIP1, RP11-96A1.4, RP11-108A14.2, KCNH2, RP11-666A20.3, LRRN1, MTUS2, TRIM55, GULOP, SLC26A9, RP11-648L3.1, SMIM5, SPTB, KLHL38, RBFOX1, COBL, MLIP, KRABD3, SLC4A3, HFM1, SOX10,
PTP4A3, UBAP1L, MPPED2, CACNB2, FNIP2, RGL3, ARHGAP10, RYR2, VXN, TANC1, SLC8A1, HMGN1P16, RP11-141C7.2, RPL21P47, TNNI3K, RNF150, MYOT, GLP2R, OR6U2P, RP11-618N24.1, RD3L, NEXN, SLC2A3P2, ZNF106, PPP1R9A,
CRYM, NMRK2, KLHL24, MYL3, POPDC2, SLC5A1, PDE7A, C5orf47, MARK3, SLC25A27, ACOT11, RP11-18B3.2, CSPG4P11, HSPB3, NR4A1, OTUD1, RP11-507J18.1, MICAL3, DMD, CSRP3, PRDM16, SYT2, PLN, RP11-83M16.4, AC005105.2,
PGAM2, CACNA1C, DES, ZBTB16, TSPOAP1, RP11-588F10.1, PPARGC1B, PRSS44P, PRODH, PNPLA7, SORBS2, MYZAP, WI2-1896O14.1, LDHD, CCDC141, GTF2IRD1, USP13, APOBEC2, ECM1P2, CSPG4P12, LRRC39, HAND1, POPDC1, NDRG4, ABCC5,
LARP7P4, IRX6, LCN10, XIRP2, UBE2V1P7, SAMD4A, RP11-597M17.2, CRY2, KCNIP2, MRPS25, ACSS1, MIPEPP1, GRIK3, TMEM164, RNF207, CDK18, ST8SIA5, CBLB, NR4A3, PLCXD3, IRX4, RNF115, L3MBTL4, AC004076.7, IP6K3,
PDK4, UBR3, RP11-287J9.1, RP11-748L13.2, SIK1, RP11-1081K18.1, GFRA1, CERS6, MEF2A, RNF103, MB, DPY19L2, ATP1A3, SDAD1P4, HSPB7, PFKFB2, GNG7, TRPM7, ESRRG, PCDH20, RP11-1082L8.1, KIF21A, ADCY1, CBX7, ROPN1B

Transcription factor: YBX2 (Y-box binding protein 2)
